immunodeficiency 59
Rattus norvegicus, Alliance of Genome Resources disease annotations

A B cell and dendritic cell deficiency characterized by granulocytopenia, B-cell and dentritic cell deficiency, recurrent septic infections of the respiratory tract, skin, and mucous membranes, and stress-induced hypoglycemia that has material basis in homozygous or compound heterozygous mutation in the HYOU1 gene on chromosome 11q23.3.

Identifier: DOID:0111974
Synonyms: granulocytopenia with immunoglobin abnormality; granulocytopenia with immunoglobulin abnormality; HYOU1-RELATED CONDITION; IMD59; immunodeficiency 59 and hypoglycemia
Parent terms: is a autosomal recessive disease; is a B cell and dendritic cell deficiency; is a agranulocytosis; is a agammaglobulinemia
Evidence codes: IEA electronic annotation

Associated genes (1):
- Hyou1 (hypoxia up-regulated 1): implicated via orthology, IEA based on HYOU1 (Hsa)
